Organism: Homo sapiens
Source: Harmonizome dataset Rummagene Transcription Factor Associations 2026
Set type: transcription factor
Association: gene-transcription factor associations from automated text-mining of biomedical literature
Measurement: association by text-mining

Genes (47):
SUPV3L1, MRPS18A, OXER1, CALML4, MMACHC, CCDC27, MAU2, ONECUT2, CCDC149, ECHDC3, NDUFAF3, NSD1, BMP2, FXYD5, TSPAN4, SNX32, ERCC3, ADGRA3, FOXG1, MAGED1, PAPSS2, UROD, CFAP69, MAGT1, DHRS4,
COL4A1, RBM33, KCNH3, IGF2, USP21, BAIAP2, G2E3, ST3GAL4, FEZ2, TACSTD2, ZNF66, ETFA, SPA17, SLC16A6, NDE1, TIMM22, NR4A2, SKIC3, ARHGAP20, CNOT6, EBF4, TRIM66

Gene list: PMC11462941-CAS-115-2947-s001.pdf-175-ZGLP1_ZGLP1
Study: PMC11462941
